# cacng4b

Organism: Danio rerio
Source: FishEnrichr library WikiPathways 2018
Set type: genes taking part in a curated pathway

Genes (16):
arrb1, cacng6a, cacng7b, chuk, crk, fgf20a, lrrk2, map2k2a, map3k12, mknk1, ntrk1, ppm1ab, ptpn5, rac1b, rapgef2b, rasa1b
